Organism: Schizosaccharomyces pombe
Source: PomBase single-locus phenotype annotations

Genes whose perturbation gives this phenotype (5):
- mhf1 (protein mhf1): mhf1delta (deletion, Other) PMID:22723423
- cig2 (G1/S-specific B-type cyclin Cig2): cig2delta (deletion, reporter gene assay) PMID:30640914
- mhf2 (FANCM-MHF complex subunit Mhf2): mhf2delta (deletion, Other) PMID:22723423
- fml1 (ATP-dependent 3' to 5' DNA helicase): fml1delta (deletion, Other) PMID:22723423; fml1-D196N (amino_acid_mutation, Not assayed or wild type, Other) PMID:22723423; fml1-K99R (amino_acid_mutation, Not assayed or wild type, Other) PMID:22723423
- tel1 (ATM checkpoint kinase): tel1delta (deletion, gel electrophoresis) PMID:30217891

Phenotype: increased intergenic meiotic recombination
A cellular process phenotype in which the occurrence of two meiotic reciprocal recombination events (crossovers) close to each other is incresed. As a result, the resolution of meiotic recombination intermediates results in the formation of a crossover at a higher frequency than normal, and the occurrence of intergenic meiotic recombination is increased.
Identifier: FYPO:0002484
Synonyms: increased meiotic intergenic recombination; increased resolution of meiotic recombination intermediates with crossover formation
Parent terms: is a increased meiotic recombination
